# long-chain fatty acid metabolic process

Organism: Mus musculus
Source: Gene Ontology annotations
Aspect: biological process
Evidence codes: IBA biological aspect of ancestor; IDA direct assay; IEA electronic annotation; IGI genetic interaction; IMP mutant phenotype; ISO sequence orthology; ISS sequence or structural similarity; TAS traceable author statement

The chemical reactions and pathways involving a long-chain fatty acid. A long-chain fatty acid has an aliphatic tail containing 13 to 22 carbons.

Genes annotated directly (33):
- Fabp1 (fatty acid binding protein 1, liver): acts upstream of or within, IMP (has input long-chain fatty acyl-CoA) PMID:14516204; IMP (has input oleate) PMID:14534295; IMP (occurs in hepatocyte) PMID:19285478; IGI with Scp2 (occurs in liver) PMID:28411199
- Acot2 (acyl-CoA thioesterase 2): involved in, IBA; ISO
- Slc27a2 (solute carrier family 27 (fatty acid transporter), member 2): acts upstream of or within, IDA PMID:12048192; TAS PMID:15464426 | involved in, IBA; ISO; IEA
- Acsbg3 (acyl-CoA synthetase bubblegum family member 3): involved in, IEA
- Cd36 (CD36 molecule): involved in, ISO
- Cpt2 (carnitine palmitoyltransferase 2): involved in, ISS; IEA; ISO
- Acad9 (acyl-Coenzyme A dehydrogenase family, member 9): involved in, IEA; ISO
- Cyp2e1 (cytochrome P450, family 2, subfamily e, polypeptide 1): involved in, IEA; ISO
- Acsm1 (acyl-CoA synthetase medium-chain family member 1): involved in, IEA
- Acot3 (acyl-CoA thioesterase 3): involved in, IDA PMID:16940157; IBA
- Acsl3 (acyl-CoA synthetase long-chain family member 3): involved in, ISS; IBA; ISO; IEA
- Acot9 (acyl-CoA thioesterase 9): involved in, IDA PMID:23864032
- Acsl4 (acyl-CoA synthetase long-chain family member 4): involved in, ISS; IBA; ISO; IEA
- Acot4 (acyl-CoA thioesterase 4): involved in, IBA; IEA; ISO
- Acsbg1 (acyl-CoA synthetase bubblegum family member 1): involved in, IEA; ISO; ISS PMID:10954726
- Slc27a5 (solute carrier family 27 (fatty acid transporter), member 5): acts upstream of or within, TAS PMID:15464426 | involved in, IBA
- Acsl5 (acyl-CoA synthetase long-chain family member 5): involved in, IMP PMID:22633490; ISS; ISO; IEA
- Alox5 (arachidonate 5-lipoxygenase): involved in, IEA
- Acsl6 (acyl-CoA synthetase long-chain family member 6): involved in, IBA; ISO
- Acot1 (acyl-CoA thioesterase 1): acts upstream of or within, IDA PMID:11694534 | involved in, IBA; ISO
- Acsl1 (acyl-CoA synthetase long-chain family member 1): involved in, ISS; IBA; ISO
- Cyp1a1 (cytochrome P450, family 1, subfamily a, polypeptide 1): involved in, IEA; ISO
- Acot6 (acyl-CoA thioesterase 6): involved in, IBA
- Cyp4f15 (cytochrome P450, family 4, subfamily f, polypeptide 15): involved in, ISO
- Slc27a1 (solute carrier family 27 (fatty acid transporter), member 1): acts upstream of or within, TAS PMID:15464426 | involved in, IBA
- Pnpla3 (patatin-like phospholipase domain containing 3): involved in, IDA (has input lysophosphatidic acid; has input oleoyl-CoA; has input lysophosphatidic acid; has input linoleoyl-CoA; has input lysophosphatidic acid) PMID:22560221; IEA; ISO
- Slc27a4 (solute carrier family 27 (fatty acid transporter), member 4): acts upstream of or within, IDA PMID:11404000; TAS PMID:15464426; IDA PMID:15653672 | involved in, IBA; IEA; ISO
- Scp2 (sterol carrier protein 2, liver): acts upstream of or within, IGI with Fabp1 (occurs in liver) PMID:28411199
- Acot5 (acyl-CoA thioesterase 5): involved in, IDA PMID:16940157; IBA
- Slc27a6 (solute carrier family 27 (fatty acid transporter), member 6): acts upstream of or within, TAS PMID:15464426 | involved in, IBA
- Pam (peptidylglycine alpha-amidating monooxygenase): involved in, ISO
- Slc27a3 (solute carrier family 27 (fatty acid transporter), member 3): acts upstream of or within, TAS PMID:15464426 | involved in, ISS; IBA; ISO
- Cpt1a (carnitine palmitoyltransferase 1a, liver): involved in, ISS; ISO; IEA

Further genes annotated to more specific terms (108):
- Abcd1 (ATP-binding cassette, sub-family D member 1)
- Abcd3 (ATP-binding cassette, sub-family D member 3)
- Acadl (acyl-Coenzyme A dehydrogenase, long-chain)
- Acot7 (acyl-CoA thioesterase 7)
- Acsbg2 (acyl-CoA synthetase bubblegum family member 2)
- Adtrp (androgen dependent TFPI regulating protein)
- Ahr (aryl-hydrocarbon receptor)
- Aig1 (androgen-induced 1)
- Alox12 (arachidonate 12-lipoxygenase)
- Alox12b (arachidonate 12-lipoxygenase, 12R type)
- Alox12e (arachidonate lipoxygenase, epidermal)
- Alox15 (arachidonate 15-lipoxygenase)
- Alox8 (arachidonate 8-lipoxygenase)
- Aloxe3 (arachidonate lipoxygenase 3)
- Asah2 (N-acylsphingosine amidohydrolase 2)
- Cthrc1 (collagen triple helix repeat containing 1)
- Cyp1a2 (cytochrome P450, family 1, subfamily a, polypeptide 2)
- Cyp1b1 (cytochrome P450, family 1, subfamily b, polypeptide 1)
- Cyp2a12 (cytochrome P450, family 2, subfamily a, polypeptide 12)
- Cyp2a4 (cytochrome P450, family 2, subfamily a, polypeptide 4)
- Cyp2a5 (cytochrome P450, family 2, subfamily a, polypeptide 5)
- Cyp2b10 (cytochrome P450, family 2, subfamily b, polypeptide 10)
- Cyp2b19 (cytochrome P450, family 2, subfamily b, polypeptide 19)
- Cyp2b23 (cytochrome P450, family 2, subfamily b, polypeptide 23)
- Cyp2b9 (cytochrome P450, family 2, subfamily b, polypeptide 9)
- Cyp2c23 (cytochrome P450, family 2, subfamily c, polypeptide 23)
- Cyp2c29 (cytochrome P450, family 2, subfamily c, polypeptide 29)
- Cyp2c37 (cytochrome P450, family 2. subfamily c, polypeptide 37)
- Cyp2c38 (cytochrome P450, family 2, subfamily c, polypeptide 38)
- Cyp2c39 (cytochrome P450, family 2, subfamily c, polypeptide 39)
- Cyp2c40 (cytochrome P450, family 2, subfamily c, polypeptide 40)
- Cyp2c50 (cytochrome P450, family 2, subfamily c, polypeptide 50)
- Cyp2c54 (cytochrome P450, family 2, subfamily c, polypeptide 54)
- Cyp2c55 (cytochrome P450, family 2, subfamily c, polypeptide 55)
- Cyp2c65 (cytochrome P450, family 2, subfamily c, polypeptide 65)
- Cyp2c66 (cytochrome P450, family 2, subfamily c, polypeptide 66)
- Cyp2c67 (cytochrome P450, family 2, subfamily c, polypeptide 67)
- Cyp2c68 (cytochrome P450, family 2, subfamily c, polypeptide 68)
- Cyp2c69 (cytochrome P450, family 2, subfamily c, polypeptide 69)
- Cyp2c70 (cytochrome P450, family 2, subfamily c, polypeptide 70)
- Cyp2d10 (cytochrome P450, family 2, subfamily d, polypeptide 10)
- Cyp2d11 (cytochrome P450, family 2, subfamily d, polypeptide 11)
- Cyp2d22 (cytochrome P450, family 2, subfamily d, polypeptide 22)
- Cyp2d26 (cytochrome P450, family 2, subfamily d, polypeptide 26)
- Cyp2d34 (cytochrome P450, family 2, subfamily d, polypeptide 34)
- Cyp2d9 (cytochrome P450, family 2, subfamily d, polypeptide 9)
- Cyp2f2 (cytochrome P450, family 2, subfamily f, polypeptide 2)
- Cyp2j11 (cytochrome P450, family 2, subfamily j, polypeptide 11)
- Cyp2j12 (cytochrome P450, family 2, subfamily j, polypeptide 12)
- Cyp2j13 (cytochrome P450, family 2, subfamily j, polypeptide 13)
- Cyp2j5 (cytochrome P450, family 2, subfamily j, polypeptide 5)
- Cyp2j6 (cytochrome P450, family 2, subfamily j, polypeptide 6)
- Cyp2j7 (cytochrome P450, family 2, subfamily j, polypeptide 7)
- Cyp2j8 (cytochrome P450, family 2, subfamily j, polypeptide 8)
- Cyp2j9 (cytochrome P450, family 2, subfamily j, polypeptide 9)
- Cyp2s1 (cytochrome P450, family 2, subfamily s, polypeptide 1)
- Cyp2t4 (cytochrome P450, family 2, subfamily t, polypeptide 4)
- Cyp2u1 (cytochrome P450, family 2, subfamily u, polypeptide 1)
- Cyp4a10 (cytochrome P450, family 4, subfamily a, polypeptide 10)
- Cyp4a12a (cytochrome P450, family 4, subfamily a, polypeptide 12a)
- Cyp4a12b (cytochrome P450, family 4, subfamily a, polypeptide 12B)
- Cyp4a14 (cytochrome P450, family 4, subfamily a, polypeptide 14)
- Cyp4a29 (cytochrome P450, family 4, subfamily a, polypeptide 29)
- Cyp4a30b (cytochrome P450, family 4, subfamily a, polypeptide 30b)
- Cyp4a31 (cytochrome P450, family 4, subfamily a, polypeptide 31)
- Cyp4a32 (cytochrome P450, family 4, subfamily a, polypeptide 32)
- Cyp4f14 (cytochrome P450, family 4, subfamily f, polypeptide 14)
- Cyp4f18 (cytochrome P450, family 4, subfamily f, polypeptide 18)
- Cyp4f40 (cytochrome P450, family 4, subfamily f, polypeptide 40)
- Dagla (diacylglycerol lipase, alpha)
- Daglb (diacylglycerol lipase, beta)
- Elovl6 (ELOVL fatty acid elongase 6)
- Ephx1 (epoxide hydrolase 1, microsomal)
- Ephx2 (epoxide hydrolase 2, cytoplasmic)
- Fads1 (fatty acid desaturase 1)
- Gpx1 (glutathione peroxidase 1)
- Gpx4 (glutathione peroxidase 4)
- Gstm1 (glutathione S-transferase, mu 1)
- Gstm2 (glutathione S-transferase, mu 2)
- Gstm4 (glutathione S-transferase, mu 4)
- Gstm7 (glutathione S-transferase, mu 7)
- Gstp1 (glutathione S-transferase, pi 1)
- Gstp2 (glutathione S-transferase, pi 2)
- Gstp3 (glutathione S-transferase pi 3)
- Hacl1 (2-hydroxyacyl-CoA lyase 1)
- Hpgds (hematopoietic prostaglandin D synthase)
- Lipe (lipase E, hormone sensitive type)
- Ltc4s (leukotriene C4 synthase)
- Mgll (monoglyceride lipase)
- Mgst3 (microsomal glutathione S-transferase 3)
- Myo5a (myosin VA)
- Pla2g2f (phospholipase A2, group IIF)
- Pla2g4a (phospholipase A2, group IVA (cytosolic, calcium-dependent))
- Plp1 (proteolipid protein (myelin) 1)
- Pnpla8 (patatin-like phospholipase domain containing 8)
- Prxl2b (peroxiredoxin like 2B)
- Ptgds (prostaglandin D2 synthase (brain))
- Ptges (prostaglandin E synthase)
- Ptges2 (prostaglandin E synthase 2)
- Ptges3 (prostaglandin E synthase 3)
- Ptgis (prostaglandin I2 (prostacyclin) synthase)
- Ptgr1 (prostaglandin reductase 1)
- Ptgs1 (prostaglandin-endoperoxide synthase 1)
- Ptgs2 (prostaglandin-endoperoxide synthase 2)
- Qki (quaking, KH domain containing RNA binding)
- Sco1 (SCO1 cytochrome c oxidase assembly protein)
- Sigmar1 (sigma non-opioid intracellular receptor 1)
- Sphk1 (sphingosine kinase 1)

Identifier: GO:0001676
Synonyms: long-chain fatty acid metabolism
Parent terms: is a fatty acid metabolic process
Child terms with annotated genes: arachidonate metabolic process (89); leukotriene B4 metabolic process (13); long-chain fatty acid catabolic process (17); long-chain fatty acid biosynthetic process (23); linoleic acid metabolic process (30); leukotriene A4 metabolic process (2); phytanic acid metabolic process (2); lipoxin A4 metabolic process (5); lipoxin B4 metabolic process (2)
